# aminoglycan metabolic process

Organism: Homo sapiens
Source: Harmonizome dataset GO Biological Process Annotations 2015
Set type: biological process

The chemical reactions and pathways involving aminoglycans, any polymer containing amino groups that consists of more than about 10 monosaccharide residues joined to each other by glycosidic linkages. (Gene Ontology, GO_0006022)

Genes (170):
PAPSS2, LUM, CHST9, SGSH, B4GALT2, GLCE, B4GALT4, ANGPT1, HEXA, HAS2, DCN, CD44, ITIH6, ABCC5, KERA, UST, CHST3, HAS1, OGN, NAGLU, BGN, OVGP1, LYG2, DSEL, CHSY3,
SDC3, SLC26A2, ITIH4, HS3ST3B1, PGLYRP3, PGLYRP2, B3GNT4, CSPG5, B3GALT6, ST3GAL3, CHIA, IL15, GALNS, CYTL1, GPC3, XYLT2, GUSB, B4GALT7, ITIH5, SDC1, SLC26A1, PRELP, PIM1, NDST2, CSGALNACT2,
DSE, SLC35D1, CLN6, HYAL2, LYVE1, SLC9A1, B4GALT3, EXTL2, CHST12, CHST1, EGFLAM, PXYLP1, ITIH2, B3GAT3, CHSY1, HYAL1, B3GAT2, HS2ST1, IDS, HS3ST3A1, IDUA, CEMIP, CHST6, EXT2, SLC35B2,
HPSE, MAMDC2, HS3ST5, ARSB, B4GALT5, FMOD, FUCA1, HYAL3, NDST4, HGF, GPC4, CSGALNACT1, SLC35B3, SDC4, ST3GAL1, NCAN, EXT1, HMMR, AGRN, SDC2, NDST3, CHI3L1, GXYLT1, SPOCK3, XYLT1,
ST3GAL6, ST3GAL2, PAPSS1, CHST11, SPOCK2, CHIT1, EXTL3, B4GALT6, ITIH3, CHI3L2, GAL3ST3, SLC35D2, EXTL1, B3GAT1, CHST2, LYG1, IL1B, CHST13, NDST1, HS3ST1, AKT1, CHID1, HGSNAT, IGF1, NDNF,
HAS3, B3GNT1, CHPF2, PGLYRP1, ST3GAL4, GNS, GLB1, BPNT2, CHST7, BCAN, B3GNT8, CHP1, CHST15, STAB2, ITIH1, VCAN, HS3ST2, GPC5, B3GNT2, OMD, FGF2, HSPG2, HPSE2, GPC2, UGDH,
GALNT5, B3GNT7, GPC1, B3GNT3, FOXC1, PGLYRP4, SPACA3, HEXB, PDGFRB, CTBS, CHST14, GPC6, CSPG4, TGFB1, HS6ST1, CHPF, HYAL4, B4GALT1, HS6ST2, CHST5

Link: http://amigo.geneontology.org/amigo/term/GO:0006022
